GO0045177 apical part of cell
Rattus norvegicus, miEAA, miRWalk GO mature

microRNAs (8):
- rno-miR-292-5p
- rno-miR-130a-3p
- rno-miR-382-5p
- rno-miR-30e-5p
- rno-miR-30b-5p
- rno-miR-290
- rno-miR-30a-5p
- rno-miR-30c-5p
